de novo centriole assembly involved in multi-ciliated epithelial cell differentiation
Rattus norvegicus, Gene Ontology annotations

Centriole assembly in which a centriole arises de novo by a process involving an electron-dense structure known as a deuterosome, rather than by duplication of an existing centriole, and occurring as part of multi-ciliated epithelial cell differentiation.

Identifier: GO:0098535
Synonyms: de novo centriole assembly via deuterosome
Parent terms: is a de novo centriole assembly; part of multi-ciliated epithelial cell differentiation
Aspect: biological process
Evidence codes: IBA biological aspect of ancestor; ISO sequence orthology; ISS sequence or structural similarity

Genes annotated directly (4):
- Ccdc78 (coiled-coil domain containing 78): involved in, ISO
- Cep63 (centrosomal protein 63): involved in, IBA
- Deup1 (deuterosome assembly protein 1): involved in, ISS; IBA; ISO
- Plk4 (polo-like kinase 4): involved in, ISS; ISO
